Gene list: TGFBR2
Organism: Homo sapiens
Source: Harmonizome dataset KEA Substrates of Kinases
Set type: kinase
Association: substrate-kinase associations from low-throughput or high-throughput phosphoproteomics data
Measurement: association by data aggregation
transforming growth factor, beta receptor II (70/80kDa). This gene encodes a member of the Ser/Thr protein kinase family and the TGFB receptor subfamily. The encoded protein is a transmembrane protein that has a protein kinase domain, forms a heterodimeric complex with another receptor protein, and binds TGF-beta. This receptor/ligand complex phosphorylates proteins, which then enter the nucleus and regulate the transcription of a subset of genes related to cell proliferation. Mutations in this gene have been associated with Marfan Syndrome, Loeys-Deitz Aortic Aneurysm Syndrome, and the development of various types of tumors. Alternatively spliced transcript variants encoding different isoforms have been characterized. [provided by RefSeq, Jul 2008] (NCBI Entrez Gene Database, 7048)
Link: http://www.ncbi.nlm.nih.gov/gene/7048

Genes (6):
ADRB2, DYNLT4, ENG, TGFBR1, TGFBR2, TSSK1B
